Gene set: PMC3997986-OMCL2014-927619.pdf-7-CHEK2 CHEK2
Species: Homo sapiens
Database: Enrichr library Rummagene kinases
Study: PMC3997986
Set type: gene sets mined from supplementary tables of open-access papers
Resource: https://rummagene.com/

Genes (10):
- CASP8 (caspase 8)
- HSPA5 (heat shock protein family A (Hsp70) member 5)
- CASP6 (caspase 6)
- DFFA (DNA fragmentation factor subunit alpha)
- CDC25C (cell division cycle 25C)
- CDC25A (cell division cycle 25A)
- BCL2 (BCL2 apoptosis regulator)
- BID (BH3 interacting domain death agonist)
- FECH (ferrochelatase)
- IGF1R (insulin like growth factor 1 receptor)
